familial focal epilepsy with variable foci
Homo sapiens, GenCC gene-disease validity submissions

Identifier: MONDO:0020310

Genes (4):
- DEPDC5 (DEP domain containing 5, GATOR1 subcomplex subunit): supportive (autosomal dominant, Orphanet) PMID:23542697 PMID:23542701
- NPRL2 (NPR2 like, GATOR1 complex subunit): moderate (autosomal dominant, Illumina) PMID:26505888 PMID:27173016; supportive (autosomal dominant, Orphanet) PMID:26505888 PMID:27173016
- NPRL3 (NPR3 like, GATOR1 complex subunit): supportive (autosomal dominant, Orphanet) PMID:26505888 PMID:27173016
- SCN3A (sodium voltage-gated channel alpha subunit 3): supportive (autosomal dominant, Orphanet) PMID:29466837
